Organism: Homo sapiens
Source: miEAA, NPInter mature

microRNAs (13):
hsa-miR-149-3p, hsa-miR-181b-3p, hsa-miR-506-3p, hsa-miR-668-3p, hsa-miR-3064-3p, hsa-miR-542-3p, hsa-miR-6504-3p, hsa-miR-323a-3p, hsa-miR-4500, hsa-miR-296-3p, hsa-miR-4458, hsa-miR-4262, hsa-miR-543

microRNA set: RP11-420A21.1
